# htp-3 (HORMA domain-containing protein)

Organism: Caenorhabditis elegans
Source: TransmiR v3, ChIP-seq

Level 1: binding at a predicted promoter (35):
cel-mir-74 cel-mir-1830 cel-mir-50 cel-mir-1829b cel-mir-1832a cel-mir-73 cel-mir-34 cel-mir-249 cel-mir-8192 cel-mir-8190 cel-mir-8200 cel-mir-254 cel-mir-2221 cel-mir-246 cel-mir-78 cel-mir-52 cel-mir-5595 cel-mir-60 cel-mir-243 cel-mir-239a cel-mir-82 cel-mir-58a cel-mir-392 cel-mir-8186-1 cel-mir-356a
cel-mir-51 cel-mir-43 cel-mir-42 cel-mir-53 cel-mir-5549 cel-mir-84 cel-mir-1 cel-mir-354 cel-mir-2216 cel-mir-4929

Level 2: binding at a promoter supported by high-throughput data (17):
- cel-mir-37
- cel-mir-56
- cel-mir-229
- cel-mir-36
- cel-mir-65
- cel-mir-40
- cel-mir-55
- cel-mir-41
- cel-mir-35
- cel-mir-44
- cel-mir-66
- cel-mir-2215
- cel-mir-39
- cel-mir-64
- cel-mir-38
- cel-mir-54
- cel-mir-8186-2
